# Unverricht-Lundborg syndrome

Organism: Rattus norvegicus
Source: Rat Genome Database disease ontology annotations
Evidence codes: ISO sequence orthology; ISS sequence or structural similarity

A progressive myoclonus epilepsy characterized by onset between 6 and 13 years of age of action- and stimulus-sensitive myoclonus, tonic-clonic seizures with ataxia, and a mild cognitive decline.

Genes annotated directly (1):
- Cstb (cystatin B): ISO from OMIM; ISO from CTD PMID:11814737; ISO from ClinVar PMID:11814737; 1 more

Further genes annotated to more specific terms (1):
Prickle1

Identifier: DOID:3535
Synonyms: Baltic myoclonic epilepsies; Baltic myoclonic epilepsy; Baltic myoclonus; Baltic myoclonus epilepsies; Baltic myoclonus epilepsy; Epilepsy, Progressive Myoclonic 1
Parent terms: is a progressive myoclonus epilepsy; is a Nervous System Heredodegenerative Disorders
Child terms with annotated genes: progressive myoclonus epilepsy 1B (1); progressive myoclonus epilepsy 1A (1)
